GO term: actomyosin structure organization
Species: Caenorhabditis elegans
Database: Gene Ontology annotations
Description: A process that is carried out at the cellular level which results in the assembly, arrangement of constituent parts, or disassembly of cytoskeletal structures containing both actin and myosin or paramyosin. The myosin may be organized into filaments.
Identifier: GO:0031032
Synonyms: actomyosin organization; actomyosin structure organisation
Parent terms: is a actin cytoskeleton organization
Child terms with annotated genes: myofibril assembly (44); actomyosin contractile ring organization (8); sarcomere organization (28)
Aspect: biological process
Evidence codes: IBA biological aspect of ancestor; IMP mutant phenotype

Genes annotated directly (2):
- mrck-1 (Serine/threonine-protein kinase mrck-1;non-specific serine/threonine protein kinase): involved in, IMP PMID:27451898; IMP PMID:36854301; IBA
- unc-87 (Protein unc-87): involved in, IMP (occurs in gonadal sheath cell) PMID:25717181

Genes annotated directly: involved in, IBA (5):
unc-15, citk-2, let-502, nmad-1, citk-1

Further genes annotated to more specific terms (50):
aipl-1, ani-1, ani-2, ani-3, cul-3, dyb-1, dyc-1, dys-1, F53E2.2, fli-1, hcp-2, igdb-1, igdb-2, mei-1, mel-26, mup-2, myo-1, myo-2, myo-3, myo-5, myo-6, nmy-3, pat-10, pat-4, pes-7,
pfn-2, pfn-3, pph-6, rho-1, rtkn-1, saps-1, sgn-1, slo-1, sorb-1, stn-1, tmd-2, tnt-2, tnt-3, tnt-4, unc-22, unc-27, unc-45, unc-52, unc-54, unc-78, unc-82, unc-89, unc-94, unc-96, unc-98
